Organism: Homo sapiens
Source: miEAA, NPInter mature

microRNAs (53):
- hsa-miR-376a-5p
- hsa-miR-3180-3p
- hsa-miR-365a-3p
- hsa-miR-188-3p
- hsa-miR-551b-3p
- hsa-miR-802
- hsa-miR-545-3p
- hsa-miR-144-3p
- hsa-miR-3133
- hsa-miR-607
- hsa-miR-532-3p
- hsa-miR-16-1-3p
- hsa-miR-606
- hsa-miR-153-3p
- hsa-miR-599
- hsa-miR-592
- hsa-miR-365b-3p
- hsa-miR-190a-5p
- hsa-miR-524-3p
- hsa-miR-448
- hsa-miR-30b-3p
- hsa-miR-656-3p
- hsa-miR-218-1-3p
- hsa-miR-373-3p
- hsa-miR-384
- hsa-miR-205-3p
- hsa-miR-340-3p
- hsa-miR-3171
- hsa-miR-2116-3p
- hsa-miR-219a-2-3p
- hsa-miR-30a-3p
- hsa-miR-124-3p
- hsa-miR-603
- hsa-miR-548c-3p
- hsa-miR-15b-3p
- hsa-miR-200b-3p
- hsa-miR-216a-3p
- hsa-miR-644a
- hsa-miR-3158-3p
- hsa-miR-182-3p
- hsa-miR-548u
- hsa-miR-520d-3p
- hsa-miR-147a
- hsa-miR-30c-1-3p
- hsa-miR-1262
- hsa-miR-4277
- hsa-miR-506-3p
- hsa-miR-570-3p
- hsa-miR-126-3p
- hsa-miR-4272
- hsa-miR-9-3p
- hsa-miR-888-3p
- hsa-miR-892a

microRNA set: IMPAD1
